Organism: Macaca mulatta
Source: Gene Ontology annotations
Aspect: cellular component
Evidence codes: IEA electronic annotation

Genes annotated directly (2):
- ESPL1 (extra spindle pole bodies like 1, separase): part of, IEA
- PTTG1 (PTTG1 regulator of sister chromatid separation, securin): part of, IEA

GO term: separase-securin complex
A protein complex that includes separase (a protease which cleaves cohesin as part of chromosome separation) and securin, a protease inhibitor. Chromosome separation is inhibited until securin is degraded by the Anaphase Promoting Complex (APC).
Identifier: GO:1990520
Synonyms: Cut1-2 complex
Parent terms: is a endopeptidase complex
